microRNA set: CCAUCGA
Species: Gallus gallus
Database: miEAA, miRBase Seed family mature

microRNAs (1):
- gga-miR-181a-3p
